ZMYND11 (zinc finger MYND-type containing 11)
Homo sapiens, TFLink, small- and large-scale evidence

Targets (680):
TXNRD1, NPB, C18orf32, KCNJ14, NIP7, RHOV, APC2, PMPCA, TCTN1, NFYB, TMEM265, APOE, TCF3, MLX, SPOUT1, TMEM238, RRP36, SMARCA4, RNF225, USP9X, HSD3B7, RPS15, CHMP1B, KLHL17, LRRC23,
HCN2, FDX2, SNAPC4, B4GALT2, HSF4, ARL16, LRRN4CL, LEAP2, CLHC1, TMEM14B, WRAP53, PYCR2, GEMIN7, CYBA, SQSTM1, IL6, HAUS8, TMEM80, COG4, INPP5E, SLFNL1, ZDHHC8, ADM5, AJM1, ZNF609,
CCDC88A, TUT1, LRRC73, RELA, VPS35, MYC, TMEM88, TMEM127, LIPH, SLC27A2, TAS1R3, RHBDD3, FOXF1, ST6GALNAC4, CDK1, TEDC1, NHLRC3, NECAB3, NOXO1, CHMP2A, SRSF2, ATP5F1E, STXBP1, PTBP1, CNIH2,
ZBTB4, FASTK, FAM89B, CD68, PPIF, SAE1, STAB1, ENO3, IZUMO4, MYL11, RHBDL1, TCP1, CIAO1, UCN2, IRF2BP2, SOX15, LRRC45, DEAF1, LBX2, TRAPPC4, ACTB, ADAM15, RNF207, CTNNA1, JMJD8,
LRRC14, KANK2, TRAPPC14, MTSS2, INTS1, SSTR5, SSNA1, PRRT2, ST6GALNAC6, TEPSIN, TIMM17B, EIF4A2, FAM50A, ANAPC2, FERMT3, H3C1, GDPD3, TSC2, NOP2, EXOSC6, ECI1, TUBB3, RIBC1, ARFGAP2, C11orf86,
RPL10A, RPL37, AP4M1, RPUSD1, TMEM179B, AHSA2P, C11orf98, NR2F6, GIPC2, HDDC3, RNF151, SIPA1, MT-ND4, ELMO3, GMIP, PSMD3, HNRNPA0, VPS28, AMPD3, MYO9B, ZBTB1, ATOX1, SLC26A6, STX5, CCDC78,
HMCES, GPR137, SWI5, TUBB2A, KRT18, TUSC1, CRACR2B, PIPOX, SH2D4A, PRDX5, DGKA, ST3GAL3, TAS1R1, MIDN, DOK3, KLHL11, PNMA1, TUBGCP2, JPT1, GDF9, MAML1, RHOT2, HOXC9, PDE10A, DNAJC2,
NEMP1, FASN, ZFX, VPS9D1, FBXO43, GCN1, SLX9, CAD, RPL35, SCUBE2, MKLN1, ACTR3C, DALRD3, USHBP1, CDC25B, PIGBOS1, BAIAP2L2, ICAM4, MRPL12, PCLAF, TIMM13, TM7SF2, ID1, NCDN, FAM193A,
ARL2, ATAD3B, TRAF4, ICAM1, TSPAN4, LBHD1, SPIB, CDKN2A, GABARAP, RAC3, SLC3A2, ZNF34, PTGFRN, TMEM240, CEBPA, KBTBD4, SSH3, OVCA2, ARL2-SNX15, C21orf58, ESYT1, CDKL3, TRAF7, DND1, YBEY,
ADSS1, ALDOA, RNF167, CDH24, PXT1, MTHFD1, BCL9L, MUS81, CEMP1, PKN3, MYG1, MRPS34, ATF5, TZMP1, PITPNM1, PRAF2, TAF6, RPL23A, JRK, TCAP, NME3, DNASE1L2, INCA1, SREBF1, TECR,
GART, SDF4, CTU2, RAD23A, DOLK, THOC6, TRIM65, UBE2J1, RAB24, ZGLP1, EFNA4, MGAT4B, MTG2, ATP6AP1L, PDE6D, TBCC, PRELID1, SDHAF2, SSC5D, SMG9, CHAMP1, MARK4, GRAMD2A, DDIT4, RPRM,
ABCA7, CTBP2, ARL6IP5, SIL1, BAG1, SERP1, OAZ1, MVP, CDT1, DDX42, NIBAN2, NPDC1, SLC16A6, GATA2, C12orf57, RNF166, PGBD4, C19orf38, GTPBP3, RPS2, ZBTB37, DUS1L, TRIM66, KRT86, SRRT,
EEF2, MBD3, TRABD2A, PACS1, CUL9, TUSC2, P2RY11, TRIP6, GOSR2, PTPN6, MAMDC4, HAPSTR1, PRPSAP1, PRR34, FBXO31, ARHGEF37, UPK2, MAT2A, GJC2, EEF1D, RGS19, HGS, IRF9, DPH7, FAM174C,
PSMA7, EDC4, MIB1, KRT8, UNC13D, MIX23, C15orf62, ANO8, SDK1, ZMYND8, DDX47, C20orf204, SS18L1, SMIM5, GPN3, KAT6A, ANAPC11, TLCD1, NDUFA7, KLF16, CBX5, EID3, CSKMT, ABCB6, ALYREF,
BRICD5, MAPK1IP1L, BAG4, RRP12, TPRA1, SENP3-EIF4A1, SECISBP2, SLC7A6OS, DNAJB4, ZCWPW1, AHNAK, HOXA5, PTGES2, NYAP1, ATF4, GNG3, JAGN1, SELENOO, AGBL2, YAP1, FCHO2, NPR1, PABPC1L, METTL25B, IQCN,
PTGER1, CNIH3, CTCF, ZNF513, GEMIN6, LPXN, MTRNR2L1, ISYNA1, PRKACA, SIX5, NEK8, SLC2A3, GNB1, SLC50A1, MAZ, IFT140, CEBPB, PUSL1, DENND4B, POGLUT2, TSPAN10, FAM120AOS, APTX, MSLNL, TMEM223,
NFIL3, FTL, SLC24A1, PDF, STAT3, GATA6, KNTC1, DMPK, PRSS53, BTD, MTA2, GET4, RIGI, STMP1, GPR146, NOC2L, COL1A1, MED22, TMEM187, LLGL2, GPX1, RPL7A, ZNHIT2, EVA1C, PPP1R37,
ARHGDIA, GPS2, CCDC154, EME2, ZC3H12A, NPFF, NIPBL, TNFAIP2, SLC2A4RG, KLHDC3, CCDC51, GAS2L1, RAB27A, EIF4A3, CIRBP, RHOBTB2, PRKDC, INF2, SMARCC2, ATP5F1D, CCNL2, NAA38, KIAA0319L, PLEK2, HSPE1-MOB4,
MMP24OS, BAP18, ZNFX1, SCX, HSD11B1L, ACTMAP, WDR90, SUMF2, GZMM, WDR37, LAMB3, PBLD, GLRX5, TEKTIP1, HNRNPA1, SHARPIN, NFAT5, RPL36AL, B3GALT4, EPS8L2, CHAF1B, SCAMP5, RUSC1, SHC1, PGPEP1,
TUBD1, CFL1, PPP2R5A, NAIF1, CRTC2, MFSD12, LIAS, JSRP1, CHMP5, MC1R, VIPAS39, NRN1L, SECTM1, PSD, GNB1L, CPT1C, ABCD1, AOC2, HES4, CBX3, TEX54, NDUFAB1, LXN, PNPLA7, TCIRG1,
GAMT, EHBP1L1, MTRNR2L3, CIAO2B, KIF11, SYP, RBM4, POLA1, IFT80, EMC7, DSTYK, ACAP3, TRIM33, AMDHD2, RFNG, PRCC, C1QTNF12, TUBB4B, LRRC41, KIAA0825, C8G, DNAJB14, MTF1, SPAG7, SNAPC5,
GAPDH, OGT, PLEC, DLEU1, TUBGCP6, TCF25, BLMH, SSBP4, ANKRD13B, ARPC5L, ULK3, SP7, HMG20B, PRMT7, PIERCE1, AARS2, ZFP36L2, UBAP2L, DYRK1B, GPN2, RAB40C, CSNK1G2, WDR27, NDUFS8, CEP95,
SACK1E, DAPK2, NPW, SIRT7, CHTF18, DNM2, SENP3, CSPG4, RIN1, MFSD11, CC2D2B, POLD1, TYSND1, PIM1, CARD9, ZNF860, DUSP1, MT-CYB, ZNF446, AP3D1, SLC19A2, MDK, PIDD1, ZNF213, AMH,
YRDC, MBD6, LCAT, CLDN6, RTL10, PIEZO1, ARHGAP45, CNP, VANGL2, CNOT12, SLC25A25, SF3A2, CRIP2, KRABD2, LRSAM1, SULT6B1, KIF17, S100A14, KAZALD1, SNX8, ERAP1, ZC3H10, SPHK2, PNPLA6, WDR83OS,
ZWILCH, ATP6V1A, GALT, SCD, EML3, RHOB, AMIGO3, NOXA1, TRMT2A, CEACAM19, MOB4, LTB4R, MRPL24, APOLD1, PCNX1, PCSK9, DNLZ, MBTD1, CIDEB, IGF2BP3, RPL8, RSPH6A, PRRT3, ARHGEF2, THSD8,
TIPIN, RAB34, BAZ2A, PCYT2, ZNF503, FAM131A, MIF4GD, TTC9C, NDST2, TADA1, EPN1, TFRC, EIF5, ABHD8, S100A5, CDKN2C, ODAD3, RSKR, SLC39A11, C1orf122, ATN1, ACBD4, CKS2, POLG2, WFIKKN1,
PTPRCAP, BKGD, LSMEM2, ZGPAT, ISG15, BTK, RPL13, CELSR3, BRF2, ZCCHC17, EXD3, EMG1, TPD52L2, HSPE1, RIT1, SUPT5H, MAMSTR, OSGEP, EEF2K, NAT14, MRPL28, SLC9A5, RASD1, RMI1, TMEM234,
FOS, DVL2, EFNA1, IFFO1, ARFRP1
